# familial hemophagocytic lymphohistiocytosis 5

Organism: Xenopus tropicalis
Source: Alliance of Genome Resources disease annotations
Evidence codes: IEA electronic annotation

A hemophagocytic lymphohistiocytosis that has material basis in a mutation of the STXBP2 gene on chromosome 19p13.2.

Associated genes (1):
- stxbp2 (syntaxin binding protein 2): implicated via orthology, IEA based on STXBP2 (Hsa)

Identifier: DOID:0110925
Synonyms: familial hemophagocytic lymphohistiocytosis 5 with or without microvillus inclusion disease; FHL5; HLH5; HPLH5; STXBP2-RELATED CONDITION
Parent terms: is a monogenic disease; is a Familial Hemophagocytic Lymphohistiocytoses
